# Cell Adhesion Mediator Activity (GO:0098631)

Organism: Homo sapiens
Source: Enrichr library GO Molecular Function 2026
Set type: genes annotated to a Gene Ontology molecular function
Resource: http://www.geneontology.org/

Genes (57):
ADGRL3, BCAM, BSG, CD200, CD47, CDH1, CDH5, CLDN19, CLDN3, CLDN6, CLDN9, CLSTN1, CLSTN2, CLSTN3, CNTN1, CNTN2, CNTN4, CNTN5, CNTN6, CTNND1, DAG1, DSCAM, DSCAML1, EMB, ESAM,
HMCN1, IGSF9, JAM3, LRRC4, LRRC4B, LRRC4C, MIP, MYPN, NECTIN1, NECTIN3, NECTIN4, NEXN, NFASC, NINJ1, NINJ2, NLGN1, NLGN3, NLGN4X, NLGN4Y, NPTN, NRCAM, NTNG1, NTNG2, PALLD, PLAUR,
PLXNB3, PVR, ROBO3, ROBO4, SIRPA, VCAM1, VTN
